Organism: Homo sapiens
Source: Alliance of Genome Resources disease annotations
Evidence codes: IEP expression pattern

Associated genes (2):
- TNF (tumor necrosis factor): marker, IEP PMID:9015038
- IL1B (interleukin 1 beta): marker, IEP PMID:9015038

Further genes annotated to more specific terms (2):
- CXCL8 (C-X-C motif chemokine ligand 8)
- MBL2 (mannose binding lectin 2)

Disease: vulvitis
A vulvar disease that is characterized by inflammation of the vulva.
Identifier: DOID:3901
Synonyms: vulvitides
Parent terms: is a vulvar disease
Child terms with annotated genes: vulvovaginitis (2)
